Organism: Mus musculus
Source: CellMarker 2.0
Tissue: Muscle
Condition: normal

Marker genes (3):
- Acta2 (actin alpha 2, smooth muscle, aorta): experiment (PMID 34815310)
- Myl9 (myosin, light polypeptide 9, regulatory): experiment (PMID 32375047)
- Tpm2 (tropomyosin 2, beta): experiment (PMID 32375047)

Cell type: Smooth muscle cell, Muscle
Cell Ontology: CL:0000192
Papers: Reservoir of Fibroblasts Promotes Recovery From Limb Ischemia. Circulation 2020 (PMID 32820662) | Interstitial Cell Remodeling Promotes Aberrant Adipogenesis in Dystrophic Muscles. Cell reports 2020 (PMID 32375047) | Human and rat skeletal muscle single-nuclei multi-omic integrative analyses nominate causal cell types, regulatory elements, and SNPs for complex traits. Genome research 2021 (PMID 34815310)
